# ventral nerve cord

Organism: Caenorhabditis elegans
Source: WormEnrichr library Anatomy GeneRIF
Set type: genes linked to the term through PubMed papers that mention both

Genes (48):
- cmk-1 (Calcium/calmodulin-dependent protein kinase type 1)
- max-2 (Serine/threonine-protein kinase max-2;non-specific serine/threonine protein kinase)
- glr-1 (Glutamate receptor 1)
- cam-1 (Tyrosine-protein kinase receptor cam-1)
- sup-26 (RRM domain-containing protein)
- egl-17 (uncharacterized protein)
- unc-8 (Degenerin unc-8)
- usp-46 (Ubiquitin carboxyl-terminal hydrolase 46)
- glr-2 (Glutamate receptor 2)
- rig-6 (Contactin rig-6)
- puf-9 (PUM-HD domain-containing protein)
- sax-7 (Fibronectin type-III domain-containing protein;Neuroglian)
- dpy-18 (Prolyl 4-hydroxylase subunit alpha-1)
- zig-3 (Zwei Ig domain protein zig-3)
- cdk-8 (Cyclin-dependent kinase 8)
- ast-1 (Transcription factor ast-1)
- rab-3 (Ras-related protein Rab-3)
- daf-7 (Dauer larva development regulatory growth factor daf-7)
- fmi-1 (Cadherin EGF LAG seven-pass G-type receptor fmi-1)
- lin-17 (Frizzled-4)
- aex-3 (MAP kinase-activating death domain protein)
- lin-23 (F-box domain-containing protein;F-box/WD repeat-containing protein lin-23)
- klp-4 (Kinesin motor domain-containing protein)
- cdk-5 (Cyclin-dependent-like kinase 5)
- vang-1 (Vang-like protein)
- zag-1 (Zinc finger E-box-binding homeobox protein zag-1)
- zig-8 (Zwei Ig domain protein zig-8)
- vem-1 (Protein vem-1)
- vrk-1 (Serine/threonine-protein kinase VRK1)
- sax-3 (Protein sax-3)
- wrk-1 (Ig-like domain-containing protein)
- unc-33 (Amidohydrolase-related domain-containing protein;Protein unc-33)
- crim-1 (Cysteine-rich motor neuron 1 protein;Cysteine-rich motor neuron 1 protein-like)
- aps-2 (AP complex subunit sigma)
- hbl-1 (C2H2-type domain-containing protein;Hunchback-like protein)
- apa-2 (AP-2 complex subunit alpha)
- ddr-2 (Discoidin domain-containing receptor tyrosine kinase B)
- enu-3.1 (ENhancer of Uncoordination)
- zig-5 (Zwei Ig domain protein zig-5)
- unc-6 (Netrin unc-6)
- dpy-23 (AP-2 complex subunit mu)
- let-7 (ncRNA)
- uaf-1 (Splicing factor U2AF 65 kDa subunit)
- ddr-1 (Discoidin domain-containing receptor A)
- magi-1 (Guanylate kinase;Membrane-associated guanylate kinase, WW and PDZ domain-containing protein 2;PDZ domain-containing protein)
- oig-1 (Immunoglobulin domain-containing protein oig-1)
- hda-1 (Histone deacetylase 1)
- zig-4 (Zwei Ig domain protein zig-4)
